microRNA set: Igf2
Species: Mus musculus
Database: miEAA, miRTarBase mature

microRNAs (26):
mmu-miR-1198-5p, mmu-miR-466j, mmu-miR-9-5p, mmu-miR-466k, mmu-miR-466d-5p, mmu-miR-615-5p, mmu-miR-466p-5p, mmu-miR-511-3p, mmu-miR-466a-5p, mmu-miR-466m-5p, mmu-miR-1187, mmu-miR-466n-5p, mmu-miR-125b-5p, mmu-miR-669m-5p, mmu-miR-669i, mmu-miR-24-3p, mmu-miR-466l-5p, mmu-miR-425-5p, mmu-miR-466e-5p, mmu-miR-669j, mmu-miR-466i-5p, mmu-miR-200a-3p, mmu-miR-448-3p, mmu-miR-141-3p, mmu-miR-122-5p,
mmu-miR-466h-5p
